Organism: Homo sapiens
Source: ChEA3 tissue library, breast
Content: genes co-expressed with the factor in samples of this tissue

Co-expressed genes (300):
RBM25, BRD4, SFSWAP, OR8B7P, RP11-635N19.2, NKTR, P2RY11, NCAPH2, RP11-468E2.4, ZFP91-CNTF, PIGHP1, CTC-250P20.2, MXD3, RP1-13D10.3, RP11-24C14.1, RP1-168P16.3, OR8B6P, SYT11, FO538757.1, RP11-136H13.2, ACAP1, RPL32P9, DYNC2I1, EIF4EP4, AKAP8L,
HERC3, MYL6P4, COX4I1P2, PRPF38B, RP4-635A23.3, NFATC2IP, OFD1P15Y, GFI1, RPSAP18, RPSAP4, SFT2D3, RP11-574M7.2, EGFL8, ACIN1, ILF3, RP11-747H12.5, RPSAP42, CEP164, RPL17P2, DOC2A, RPL23AP71, TAS2R62P, RPSAP21, RP11-77K12.1, PHF5AP1,
ZNF807P, CHIAP2, RPL17P44, RP11-574F21.3, ARMCX4, PHYKPL, NDOR1, PPIG, RP4-725G10.3, SAFB2, ZNF735, HCLS1, TMEM221, AC064836.3, ZNF276, RPGR, RP11-226L15.1, RP11-690I21.3, BMS1P4, RPL21P11, FUZ, NBPF12, RPSAP74, MTF2, KLRG1,
DALRD3, RP11-397G5.2, HLA-T, RP11-435F17.3, THEM7P, UPF3A, CHD3, CAMK4, SRSF11, HNRNPA1P34, DUS1L, CTC-479C5.12, RP3-399J4.4, AGAP6, THAP3, NPIPP1, GTPBP3, SMARCA4, CATSPERH, RP11-83A24.1, TPT1P7, XAB2, C1orf35, RP11-956J14.2, ACP4,
RP11-325L12.5, PP2D1, HSPA8P4, BBIP1, GEMIN7, RP11-290D2.5, MPHOSPH8, VN1R46P, MAP2K7, MICAL1, USP42, PHKG1, TEDC1, KCNAB3, RP11-97C18.1, DNM2, RP11-324H7.1, NRDE2, RP1-317E23.6, YJU2B, ZNF579, F11R, RP11-391L3.5, MTND5P2, IQCN,
RP11-177B4.1, AC093838.4, BCL6, MYO1F, PNISR, TTF1, IL6STP1, PABPN1, DHX34, SLX1A, TMEM170A, SPOUT1, RP11-184C23.4, WASH3P, TYK2, TPT1P10, AGAP4, PPAN, HSPA8P11, AC037459.4, RPL3P12, AP4M1, ZNF653, SETD2, CC2D1A,
RP11-481E4.1, PLEKHA3, RP11-400K9.1, GPATCH4, RP13-235E23.1, BRICD5, ELMO2, TTLL3, TOE1, SPTBN5, DUS3L, CLASRP, AGAP5, TRMT2A, ZNF439, ZNF827, SDCBPP3, AC004386.4, HNRNPA1P21, AC005776.1, ATAD3B, UPF3B, DDX59, RSRC2, JUNB,
CARF, NABP1, EIF5B, RP11-618P13.1, ZNF610, BRD9, PZP2P, FOXH1, ZNF408, RPL13AP6, RPSAP47, CCDC66, RPL10AP3, USP12PY, RP11-697H10.1, C3orf62, RP11-216N21.1, WDR83, ANO8, TPT1P14, RPS15AP10, DNASE1, RP11-452N17.1, RAD54L2, RAD9A,
GRIN3B, APBA3, GDPGP1, NCALD, FOXP1, RTF1, ZNF121, ZNF479, RP11-2C24.9, CWF19L2, GALT, AC109815.2, MAU2, FAM133DP, TCERG1, SDR16C6P, SRRM1, STIMATE-MUSTN1, SREK1, LRRIQ1, RRN3P3, MTCO1P11, ZNF577, LSMEM2, RPL23AP55,
MRI1, APLF, KATNIP, RAD51, EIF2B4, HEXD, ZNF721, VDAC1P8, RBM22P2, CTD-2192J16.22, RP4-583P15.15, KMT2C, DBN1, CNNM2, RP11-745A24.1, SREK1IP1, QTGAL, CLSPN, TLE3, GIGYF1, RPL3P7, CCDC57, FRMD4B, AGER, FBXL12,
IFT54, RP11-631M6.2, ZBTB48, RP11-108F13.2, STAG3L2, URAHP, NEDD4L, RSPH4A, CCR8, ZNF600, RP11-315D16.2, DGAT1, PTCD1, ANGPT4, HYI, HOOK2, MAFF, RPL23AP11, PNN, RPSAP48, ATAD3C, RPSAP9, RP11-290O12.1, BOD1L1, ZNF302,
PNKP, PSMC1P9, UQCC3, RP11-433P17.1, RP11-484L7.1, Z97634.3, CIRSR, RP11-567O18.1, TMCC3, RP11-137N23.1, RP11-354K4.1, TRMT1, OR8B1P, VENTXP4, RP11-38O23.4, ANKRD20A1, MOV10L1, SLITRK5, DNMT1, RNPC3, ING2, SPPL2B, PLD4, TCF25, LCAT

Transcription factor: AKAP8 (A-kinase anchoring protein 8)
